# developmental and epileptic encephalopathy 34

Organism: Xenopus tropicalis
Source: Alliance of Genome Resources disease annotations
Evidence codes: IEA electronic annotation

A developmental and epileptic encephalopathy characterized by infantile onset of refractory migrating focal seizures, developmental regression and severe global impairment that has material basis in homozygous or compound heterozygous mutation in the SLC12A5 gene on chromosome 20q12.

Associated genes (1):
- slc12a5 (solute carrier family 12 member 5): implicated via orthology, IEA based on SLC12A5 (Hsa)

Identifier: DOID:0080460
Synonyms: DEE34; early infantile epileptic encephalopathy 34; EIEE34
Parent terms: is a early infantile epileptic encephalopathy; is a autosomal recessive disease; is a developmental and epileptic encephalopathy
